Organism: Homo sapiens
Source: Probes & Drugs

Targets (14):
- LEF: biochemical pActivity 5.6
- CYP1A2 (cytochrome P450 family 1 subfamily A member 2): biochemical pActivity 5.7
- HPGD (15-hydroxyprostaglandin dehydrogenase): biochemical pActivity 4.95
- MEN1 (menin 1): biochemical pActivity 4.4
- TSHR (thyroid stimulating hormone receptor): biochemical pActivity 4.9
- NR1H4 (nuclear receptor subfamily 1 group H member 4): biochemical pActivity 5.49
- GPR55 (G protein-coupled receptor 55): agonist; biochemical pActivity 8.4
- NR1I2 (nuclear receptor subfamily 1 group I member 2): cellular pActivity 5.58
- MAPT (microtubule associated protein tau): biochemical pActivity 4.38
- CNR1 (cannabinoid receptor 1): biochemical pActivity 6.42; cellular pActivity 5.92
- ALDH1A1 (aldehyde dehydrogenase 1 family member A1): biochemical pActivity 4.9
- CYP2C19 (cytochrome P450 family 2 subfamily C member 19): biochemical pActivity 5.0
- KMT2A (lysine methyltransferase 2A): biochemical pActivity 4.4
- CNR2 (cannabinoid receptor 2): biochemical pActivity 7.86; cellular pActivity 7.45

Compound: JWH015
